Gene set: WP_SARS_COV_2_MITOCHONDRIAL_CHRONIC_OXIDATIVE_STRESS_AND_ENDOTHELIAL_DYSFUNCTION
Species: Homo sapiens
Database: MSigDB 2026.2.Hs, WikiPathways
Description: SARS CoV 2 mitochondrial chronic oxidative stress and endothelial dysfunction
Exact source: WP5183

Members (26):
ACAD9, ACE, ACE2, AGT, BCS1L, ECSIT, IL18, IL6, MAVS, NDUFAF1, NDUFAF2, NFKB1, NLRP3, NLRX1, NOX1, PHB1, REN, RPS6KA1, SIRT6, STING1, TERF2, TERF2IP, TNF, TOMM70, TRAF3,
TRAF6
